Transcription factor: ZNF263 (zinc finger protein 263)
Species: Homo sapiens
Database: ChEA3 tissue library, cervix
Content: genes co-expressed with the factor in samples of this tissue

Co-expressed genes (300):
BRPF1, ZNF408, TGIF1, TLCD1, ZNF668, ZNF79, HEXIM2, ARMC7, ZKSCAN5, ARFIP2, TRIM11, ABHD14A-ACY1, ST7L, TMOD4, NUP210L, SEBOX, AC012314.19, PTGDR2, NOP16, WDR38, PRR3, ZNF689, BTBD18, SSR4P1, MED26,
ZNF8-ERVK3-1, DOC2GP, CIMAP1A, TOE1, RP13-122B23.9, LINC03040, FBXL12, CYCSP2, HASPIN, HMBS, AC004980.7, SPEF1, TUT1, RHOQP1, H4C15, RP13-488H8.1, RP11-63K6.1, S100A1, METTL23, STK16, MYL6BP1, VPS33B, AC073063.10, TARBP2, SPATA2,
TAF10, MRM3, BRF2, KCNJ12, ARPC5L, MED9, AC138744.2, BEST4, TIGD6, CRIPTOP7, TSSK4, RBM15B, DUSP8P5, SMG8, CHRNG, RP11-697E2.6, CLDN19, RP3-522J7.5, VN1R2, NKIRAS2, CH17-38B12.4, GARIN5B, SBDSP1, ZNF324B, DNM1P38,
MXD3, ZSCAN25, CREB3L4, DDX56, MTND1P9, NIFKP9, NENFP1, RP11-98D18.7, RP11-5P18.1, RAB41, SENP3-EIF4A1, RP11-745A24.1, ALG1L13P, RP11-667M19.4, CPSF4, ATXN7L2, BRD2, DNAJC30, TUBB1, RP11-864I4.1, PABPC1P1, ASTL, DDX28, TMCO6, H1-12P,
GPANK1, DXO, PEX12, FASTKD4, EPB42, FTLP8, H2BC16P, RP11-407P18.1, TSSK6, ATP6V0A4, TMEM150A, THRSP, HCFC1R1, RP11-779O18.2, SMARCD3, UFSP1, AP001187.11, TEX22, RP11-744K17.8, COMMD5, PCP2, RP11-677M14.6, ATP4A, H4C7, H2BC20P,
AL365181.1, AC073072.1, RP11-680G24.4, RPL31P47, POLR3D, PPP1R1B, RP11-548K12.4, RPL7AP65, OXLD1, SLC25A44, MCTS2, ACY1, JMJD6, ZMYND19P1, SUGP1, RP11-793H13.10, LL0XNC01-138C3.2, RPL29P2, TMEM95, C2orf42, FIZ1, RNF167, RP11-1109M24.12, ZNHIT2, DYNLT2,
CTD-2301A4.1, ZNF576, RP11-22C8.1, SLC2A3P4, AC109631.1, RP11-408I18.9, GGNBP1, TP53TG5, TULP1, NLE1, ZC3H12A, FAM86B3P, ZNF319, MARCHF10, CTC-571O20.1, RNF225, TCTA, KCNJ18, MAGEA2B, C9orf43, WRAP53, DOCK3, PEX10, MTND5P28, DNM1P34,
B3GALT4, LLNLR-271C9.1, RP11-200A13.3, POM121B, RP11-71H17.1, ICE2P1, ARFGAP2, ELOCP28, CES1P2, ADGRF3, GDF9, ATPAF2, LNP1, ZNF530, NOL6, RNPS1, RP11-505K9.3, TIMM10B, RP11-757C15.4, RP11-479I16.2, DYNAP, TMPOP2, SURF1, TMEM11, LEKR1,
LY6G5B, RP11-465K4.4, IFITM9P, ADAM24P, CLPTM1L, SPATA25, ZNF646, TRAPPC14, PPIHP1, ELP6, LARP1P1, RP11-305E17.4, ZBTB48, AL358852.1, RP11-792A8.3, ATRIP, C21orf58, RP11-574K11.27, CCDC71, RP11-548K12.6, SNAP47, LSMEM2, NANOS3, PMPCA, AC019206.1,
CATSPERH, CTD-2320J21.1, AF131216.1, RP11-474L11.5, TRMT1, DPRXP1, ABHD17AP3, RPL27A, TPI1P2, B3GALT6, AC242988.1, AP000662.9, SUPT4H1P1, RNASEH2C, GNB3, DCPS, SLC10A1, RPL7P30, WDR55, CRIPTOP2, RPL29P14, POTEH, RPL31P60, MYC, UBE2J2,
RP11-434D2.9, RP11-365D23.2, ZKSCAN8P1, TUSC2, MUS81, CFAP57, RP1-130L23.1, RBM4, RP11-173M1.5, AC008746.5, TOB2P1, ARIH2OS, FOXC2, RNF151, ZNF304, UBE2FP3, DRG2, AXDND1, FBXO47, DQX1, CEBPE, CAND2, TMEM238, DDX49, TCIM,
RPL31P52, HARS1, RP11-333E13.2, PMS2CL, CTC-308K20.4, THOC6, HMGB3P22, TTLL13, TSACC, RP11-480D4.4, VPS4A, KYNUP2, GPR61, BYSL, RP11-613C6.4, TTC21A, TRIP13, HSD17B8, MYRF, AC012358.4, CTU2, SMCR8, PIGZ, LONP1, C12orf57
